GO term: Rad51C-XRCC3 complex
Species: Homo sapiens
Database: Gene Ontology annotations
Description: A DNA recombinase mediator complex that contains the Rad51 paralogs RAD51C and XRCC3, or orthologs thereof.
Identifier: GO:0033065
Synonyms: CX3 complex; Rad55-Rad57 complex
Parent terms: is a DNA recombinase mediator complex; is a nuclear protein-containing complex
Aspect: cellular component
Evidence codes: IBA biological aspect of ancestor; IDA direct assay; IPI physical interaction

Genes annotated directly (2):
- XRCC3 (X-ray repair cross complementing 3): part of, IDA PMID:11751635; IPI PMID:11751635; IBA
- RAD51C (RAD51 paralog C): part of, IDA PMID:11751635; IPI PMID:11751635; IBA
